Organism: Homo sapiens
Source: Harmonizome dataset CTD Gene-Chemical Interactions
Set type: chemical
Association: gene-chemical associations by manual literature curation
Measurement: association by literature curation

Genes (32):
ABCA1, CASP9, AKT1, E2F1, PPARA, ABCG1, PPARG, CAT, APOA1, EDN1, RXRA, SLC25A20, GCG, GLP1R, INS, PON1, ALB, SIRT1, SREBF1, FABP1, HNF4A, PARP1, APOB, RB1, CYCS,
GNAT3, TNF, SERPINE1, FABP2, CRP, CXCL8, PLIN2

Gene set: Oleic Acid
An octadec-9-enoic acid in which the double bond at C-9 has Z (cis) stereochemistry. (Chemical Entities of Biological Interest Ontology, CHEBI_16196)
Link: http://ctdbase.org/detail.go?type=chem&acc=D019301
